superficial stratum of SC
Mus musculus, Enrichr library Allen Brain Atlas

Set type: genes expressed above or below the brain average in a brain structure
Resource: http://www.brain-map.org/

Up-regulated or higher (301):
Or56a3, Cavin1, CXORF23, Slc11a1, Twist2, Npnt, Clec4g, Gys2, Cd209b, Nhej1, Usp51, Pgpep1l, Ifitm3, Gabrr2, Gatc, Chrnb3, Ms4a8a, Zfp467, Morn2, Thbd, Nt5c2, LOC102723899, Yes1, Angpt4, Rnf144a,
Zfp41, Slmap, Sec61b, Iqcf5, Fam180a, Lims2, Tbc1d25, Alas2, ZNF616, Hgd, Qrich2, Arhgap29, Stx3, Sgcg, Pkhd1l1, Npc1l1, Aloxe3, Ogg1, Abcb7, Ugt3a1, SLCO1B3, Slc14a2, Adgrf4, Kat2b, Dio1,
Dnajc5g, Shbg, Zfp64, Prg2, Cplx3, Tlcd2, Hpx, Tbc1d21, Tbx22, C11ORF88, Kif6, Casp8, Pyroxd2, Pawr, Actbl2, Gfer, Msr1, Tnfrsf11a, Tbpl2, P2rx2, Axin2, Pygl, Dpy19l2, Pigl, Lims1,
Neurl2, Crybb3, Tigd2, Cdh19, Ca5b, Gpat3, Edn1, Acer3, Papln, Mybl1, Nlrp12, Or10p1, Wdr72, Rptn, Egflam, Wdr73, Or2v2, Spopl, CXORF66, Ms4a3, Fam151b, Serpina11, Myocd, Actn2, Slc16a3,
Krtap15-1, Spo11, Dsg4, Otub2, Pfkfb1, Fcgrt, Neurog2, Tut4, Or9a2, Ubqln2, Ppara, Sox14, Hdac10, Polr2c, Itga8, Or2b11, Dclre1c, Samd11, Cyp7a1, S100a8, C16ORF78, Pigv, Il36a, Klrg2, Rnf111,
Minpp1, Smc4, Nek8, OR1L6, Tceal7, Elmod2, Rbpms, Prss45, Cecr2, Ube2e1, OR3A3, Gpr55, Sox17, Rhcg, Cxcl2, Angptl7, Gc, Krt36, Hyal4, KIAA0040, Slc5a8, Prpf40b, Cidea, Or52h1, Fbxl7,
Nlrc3, Fcgbp, OR1S1, Zfp296, C19ORF18, Cxxc4, Gpr33, Gabrr1, Nedd9, LOC102723903, Scn9a, Or4n5, Serpina7, ZNF558, Arrdc5, Six5, Ddo, Sephs1, Fam72a, Mrgprx3-ps, Sycp2, Oplah, C2ORF61, Fancc, Ifna4,
Prkag3, Ankk1, Mynn, Slc6a13, Gtf3a, Klkb1, Il17d, CYP2C9, C2cd4c, Bpifb6, Phldb2, Prps1l1, Mei1, Slc2a2, Or6n1, Nherf4, Nkain3, Or4q3, Gdf15, Map2k2, Npm3, Cercam, C17ORF53, Tmbim4, Fcer2a,
Mzt1, Pms1, Rgs13, Slc6a20b, Nr1h3, Or6s1, Or11h6, Srd5a1, OR8H1, Il1f10, Tktl2, Pigc, Stag2, Lcn2, Cacna2d4, Lypd6, ZNF205, F8, Gnb1l, Rorb, Frem2, Lef1, Lamc2, Fat4, Fgfr3,
Fam162b, Zfpm2, Cyth4, Fgf8, Casp4, Il12rb1, Abcc4, Trem1, Tmtc4, Chrna9, ZNF726, Igfals, Btn2a2, Catsperb, Pla2g1b, Adam29, Or6a2, Igsf3, Nkg7, Pde3a, Cop1, Meox2, Ciita, Prss27, Or13j1,
Lsm12, Marchf4, Cdk2, Ovch2, Dennd4c, Lpxn, Sema4c, Tex11, Nfkb2, Celsr1, Adh4, Fabp4, Or1b1, Fgfrl1, Or56a4, Vezf1, Hnf4g, Adcy8, Tnfrsf14, Tes, OR13C8, Dydc1, Tpd52l1, Rnase13, Ccin,
Lrfn3, S100a6, Plac8l1, Prdm6, SLFN12L, Amhr2, TRIM6-TRIM34, Calcrl, Lyz1, Ccl25, Mei4, Reg4, VN1R4, Adam28, ZNF780B, Exd1, Mrc1, Smarca4, Tiprl, Notch3, Btla, Slc6a12, Gucy2f, Or51i2, Atp7b,
Cd3g

Down-regulated or lower (300):
Abcd4, Abhd16a, Abhd2, Abhd3, Abraxas2, Acads, Adcy5, Adi1, Adrm1, Aff3, Agfg2, Akap8, Alg2, Als2, Ankmy2, Anln, Apom, Arhgap36, Arhgdia, Arhgdig, Ascc2, Atp11b, Rad54l, B3gnt8, Bag2,
Bbox1, Bbs7, Bcl2l2, Bfar, Bid, C14ORF37, C15ORF57, C17ORF70, C19ORF47, C1qbp, C3ORF38, C6ORF203, Cacng4, Cant1, Capza1, Carm1, Cbx5, Ccdc137, Cd8b1, Cd99l2, Cdc34, Cdc42ep1, Cfap68, Chchd5, Cisd2,
Clptm1l, Cltb, Cnot1, Cntn1, Col4a2, Comt, Comtd1, Copa, Cops8, Coq8b, Cotl1, Cpsf3, Crat, Crh, Crtc2, Cs, Cxcl16, Cyp51, Dad1, Dbnl, Ddah2, Dgkq, Dhcr7, Dhrs11, Dhrs7,
Dlk1, Dlx1, Dnaja4, Dnajb4, Dscam, Dtnbp1, Edf1, Eif2b4, Eif2s1, Eif4a3, Eno4, Enox2, Epm2aip1, Eps15l1, Ercc4, Evi2b, Fabp5, Fam162a, Fam199x, Fbxl4, Fdps, Fhad1, Fis1, Fkbp3, Foxb1,
Foxi1, Frmd4a, Ftsj3, Fzr1, Galnt11, Get1, Glo1, Gls, Gmfb, Gmps, Gnaz, Gng11, Gpr137, Gpr85, Gstz1, Gtf2h2, Gtf3c2, Gtf3c5, Gtf3c6, Haus8, Hax1, Hdac6, Heatr1, Hes3, Hlcs,
Hsd17b13, Hsd3b7, Idnk, Ift52, Ikbkb, Ikzf3, Ilkap, Impa2, Ipo13, Jkamp, Kcnv2, Kctd9, Kdg4, Kifc1, Klhl15, Krtcap2, Kti12, L2hgdh, Lag3, Larp1, Lcmt1, Lgals8, Lig1, Lmbrd1, Lmo7,
Manbal, Mapk9, Mapkap1, Mapre1, Marchf2, Marco, Mcrs1, Mettl6, Mical2, Mpnd, Mrpl12, Mrpl20, Mrpl32, Mrps12, Mrps18b, Mrps2, Mrps22, Mrps23, Mrps28, mt-Nd3, Naa16, NAT6, Ncstn, Ndufaf1, Ndufb8,
Negr1, Nfkbie, Nit2, Noc3l, Nol11, Nol12, Nol3, Nsun5, Nucb2, Nudt1, Nudt21, Nvl, Odf2l, Olfml2b, Oma1, Osbpl6, Osgin1, Ostc, P4ha2, Paics, Pak3, Pcdh17, Pcmtd1, Pdgfa, Pex5,
Pfdn2, Pglyrp2, Phkb, Plbd1, Plekha1, Pnpo, Poc5, Pofut2, Polr2b, Polr3c, Ppcs, Prelid3b, Prmt3, Proz, Ptgr2, Pttg1ip, Rabl2, Rala, Rbm11, Rcsd1, Retreg1, Rexo2, Rfk, Rin2, Riox2,
Rnf115, Rnps1, Rpl18a, Rps12, Rps13, Rps19, Saa1, Sbno1, Scand1, Scarb1, Scnn1g, Sdf2, Setd5, Sfrp2, Sh3glb2, Slbp, Slc16a4, Slc26a8, Slc33a1, Slc35b2, Slc41a3, Slc5a3, Smg5, Snrnp27, Snrpd2,
Spryd4, Srbd1, Srsf11, Stc1, Stxbp2, Suv39h2, Syt4, Tbck, Tbrg4, Tbxas1, Tcta, Terf1, Tfcp2, Tfpt, Thoc3, Tmed4, Tmeff1, Tmem147, Tmem184b, Tmem186, Tmem9b, Tmlhe, Tppp3, Trappc2l, Trappc5,
Trmt5, Txndc5, Ube2a, Ube2v1, Ubl4a, Use1, Uso1, Usp16, Usp48, Utp6, Vat1, Vkorc1l1, Vps37c, Vps54, Vps72, Wnt4, Xrcc6, Yap1, Zdhhc20, Zdhhc5, Zfp410, Zfp42, Zfp521, Zfp654, Zmat5
